# fatty acid elongation

Organism: Homo sapiens
Source: Gene Ontology annotations
Aspect: biological process
Evidence codes: IBA biological aspect of ancestor; IDA direct assay; IEA electronic annotation; ISS sequence or structural similarity

The elongation of a fatty acid chain by the sequential addition of two-carbon units.

Genes annotated directly (6):
- ABCD1 (ATP binding cassette subfamily D member 1): involved in, ISS; IEA
- HACD1 (3-hydroxyacyl-CoA dehydratase 1): involved in, IDA PMID:18554506; IBA
- HACD2 (3-hydroxyacyl-CoA dehydratase 2): involved in, IDA PMID:18554506; IBA
- HACD3 (3-hydroxyacyl-CoA dehydratase 3): involved in, IDA PMID:18554506; IBA
- HACD4 (3-hydroxyacyl-CoA dehydratase 4): involved in, IDA PMID:18554506; IBA
- TECR (trans-2,3-enoyl-CoA reductase): involved in, IDA PMID:12482854

Genes annotated directly: involved in, IEA (7):
ELOVL1, ELOVL2, ELOVL3, ELOVL4, ELOVL5, ELOVL6, ELOVL7

Further genes annotated to more specific terms (1):
- HSD17B12 (hydroxysteroid 17-beta dehydrogenase 12)

Identifier: GO:0030497
Parent terms: is a fatty acid biosynthetic process
Child terms with annotated genes: fatty acid elongation, saturated fatty acid (8); fatty acid elongation, unsaturated fatty acid (7)
